GO term: pyruvate fermentation to lactate
Species: Candida albicans SC5314
Database: Gene Ontology annotations
Description: The anaerobic chemical reactions and pathways resulting in the breakdown of pyruvate into D-lactate or L-lactate.
Identifier: GO:0019244
Synonyms: lactate anabolism from pyruvate; lactate biosynthetic process from pyruvate; lactate formation from pyruvate; lactate synthesis from pyruvate
Parent terms: is a lactate metabolic process; is a pyruvate fermentation
Aspect: biological process
Evidence codes: IDA direct assay; IMP mutant phenotype

Genes annotated directly (1):
- GRP2 (Grp2p): acts upstream of or within, IMP PMID:29017767; IDA PMID:29017767
